Pax6 (paired box 6)
Mus musculus, TFLink, small- and large-scale evidence

Targets (2648):
Prl5a1, Septin9, Tnfaip8, Prkcg, Vmn1r212, Nup85, Trp53inp1, Plekhf1, Rpl32, Spag16, Imp4, Oca2, Atp6v1a, Iba57, Rtraf, Ctnna2, Cfap36, Hnf4a, Ap2a1, Pepd, Vwa5b1, Fbxo25, Rnaseh2a, Alas1, Gls,
Dcdc2a, Fignl1, Mrps18c, Hmgb1, Pitpnc1, Sh3rf3, Dap, Stxbp6, Pmp22, Acox3, Rptor, Mef2a, Sgcz, Zfp12, Satb1, Tmed1, Ccdc191, Scml2, Glmp, Tmem167b, Trmo, Wnt7b, Ntmt1, Ctnnbl1, Shroom3,
Nup58, Morc3, Epha7, Kctd5, Pkd1, Tbx3, Rnft2, Lrp2bp, Mansc4, Gpr88, Atp2b2, Paqr8, Rpa3, Rab11fip4, Pram1, Abi3bp, Sgce, Col6a4, Mrpl20, Ctbp2, Camk2b, Nudt12, Mro, Dcp2, Ergic2,
Gin1, Poc1a, 1700029F12Rik, Ube4a, Mtmr9, Rarg, Jagn1, Zfp41, Hexim1, Atg5, Or9g8, Pde3b, Slxl1, Retreg3, Sfxn2, Or5w22, Grik4, Mindy4, Clcn3, Lin54, Pde2a, Ubtd1, Insm1, C2cd5, Mrpl12,
Caprin1, Spock1, Gpaa1, Kdm3a, Plagl1, S100a4, Mga, Hbegf, B9d2, Arfgef3, Maml1, Nckap5, Il6, Snx18, Armc8, Gpr174, Clvs1, Ankra2, Ccnl2, Bcl9, Lgals3bp, Tspan5, Vmn1r213, Med27, Rps15a,
Hspa8, Zfp473, Tcf4, Spsb4, Stoml2, Spred2, Snx17, Slc6a6, Sh3bp5l, Tmed4, Otud3, Evi5l, Smim19, Sec22b, Scp2, Pdyn, Casq2, Nkain2, Zfp521, Glb1l3, Palld, Thsd7b, Lman1, Fam13a, Gabrb1,
Polq, Cplx2, Senp1, Dcbld2, Itpkb, Pibf1, H13, Tmt1b, Mrps18b, Zfp146, Mtcl1, S1pr1, Tmem132d, Bcl11b, Fam3c, Mllt10, Ttc7b, Timm8b, Potefam3a, Plcb4, Cbln4, Ndufa7, Nhlrc2, Cald1, Ank2,
Fezf2, Rad21, Frmd5, Os9, Fut8, Fam234b, Cherp, Lcn8, Zfp120, Alb, Eif4g3, Mtx1, Zfp90, Brd4, Tmem135, Taf12, Nucb2, Dct, Ca13, Plod3, Rarres2, Zzz3, Amn1, Cdc73, Msto1,
Luzp2, Upp1, Ttc21b, Dysf, Eva1a, Cnot6l, Pak1, Suclg1, Cdr2, Fdxr, Scnn1b, Slc23a2, Nsfl1c, Gad1, Myo9a, Prtg, Id3, Asf1b, Ppif, Serhl, Tmem160, Anxa9, Aurkaip1, Uspl1, Taco1,
Nkiras2, Fto, Dcaf8, Fbxl17, Timm10, Agr3, Cngb3, Dgkk, Impact, St6gal2, Itgb1, Ndufs8, Med11, Ints1, Tirap, Gpr85, Cbfa2t2, Mob4, Ldhb, Rprd1a, Dld, Chd9, Fgd5, Atf7ip, Bin3,
Kap, Eif3f, Cyp2r1, Pax5, Irs4, Cd86, Cdkn1b, Kcnh7, Pnpla6, Napb, Nphp3, Sgk3, Borcs8, Calu, Ntng1, Ccp110, Rtl3, Cutc, Cdipt, Calcoco1, Zfp1006, Arid3a, Ocel1, Rad54l, Nvl,
Setd5, Hdac9, Zfand4, Nlrp9a, Znrf3, Wars1, Bet1l, Ddx50, Gps2, Nlrp4c, Trpm7, Tram2, Nhej1, Cacna2d3, Prlhr, Cd2ap, Gna14, Stx5a, Kif1b, Pappa, Park7, Ezh2, Ggnbp1, Gtf2h4, Faap20,
Becn1, Rbl2, Dnajc6, Slc4a8, Rbmx2, Slc4a1, Prkce, Ubox5, Bphl, Rbm25, Itgb5, Ca9, Or52b4, Spred1, Polr2j, Cox7c, Tpm3-rs7, Sptan1, Noc3l, Dhx16, Ccdc182, Mmut, Tpm3, Khdrbs1, Trmt2b,
Mon1a, Frg1, Gm7168, Boc, Dnah11, Aqp8, Cracd, Ermp1, Marchf7, Prkcsh, Necab1, Hoxd4, Dmrta2, Tmed3, Degs2, Tyw5, Mcub, Tssc4, Grm5, Lsg1, Lrp8, Cnih4, Trp73, Col6a2, Coq8a,
Kctd16, Smc4, Wdr17, Slc27a2, Hsf2bp, Rbfox3, Reps1, Smcr8, Slc13a4, Cyp4a10, Cs, Mettl26, Gnb2, Foxk2, Ccz1, Knl1, Gga1, Tgfa, Tmem53, Gart, Cnep1r1, Atp10a, Bank1, Map4, Rpl38,
Rassf9, Ift70a1, Atad1, H2-Q7, Kcnk10, Med12l, Hnrnpa2b1, Phf19, Wdr64, Aqr, L3mbtl4, Slc26a7, Or4n4, Poli, Cspg4b, Fbh1, Psph, Itih1, Ccdc47, Col24a1, Dnali1, Apbb1, Lgmn, Mecom, Smarcal1,
Zscan4c, Ppid, Alg9, Rlbp1, Gphn, Rnaseh2b, Ptpa, Pax6, Fam124a, Tns1, Ccdc87, Or8d23, Smarca1, Atg10, Igfbp4, Utp25, Thbs3, Atrx, Zfp219, Nutm2, Diaph3, Vgf, Pik3r3, Moxd1, Map2k7,
Tpi1, Sectm1a, Fbxw7, Uqcc1, Hdgfl1, Usp15, Or4f52, Zcchc4, 1700024B05Rik, Ankrd24, Or10k2, Sox10, Dazap1, Cnot3, Tyms, Cntrob, Ulbp3, Dhx8, Tubgcp2, Or4k2, Rnf121, Slc60a1, Slc25a27, Opn4, Msl3,
Or5w1b, Msl2, Trim44, Eef1akmt2, Fdxacb1, Lcn3, Rabgap1l, Mknk2, Cerkl, Mgat5, Pde1c, Zbtb8os, Cox7a1, Rpf1, Mroh2b, Ctsc, Ccdc183, Ublcp1, Dlg2, Uaca, Trim2, Ldlr, Gm9958, Steap1, Mrps33,
Pomgnt1, Fer, Mrpl21, Tank, Plekha6, Syt16, Cdh18, Psmd1, Samd4, Or4c12, Btrc, Zfp7, Pcdhgc4, Cbln2, Prpf38b, Znhit1, Actr3b, F830045P16Rik, Pirb, Tm9sf4, Galnt1, Helq, Sphk1, Fhod3, Ogg1,
Or7d10, Or10g9b, Rpl30, Clpx, Cldn7, Fam228b, Bola1, Iqschfp, Commd1, Olfml3, Myo6, Lox, Mob1b, Rbpjl, Galnt7, Cpsf1, Riok3, Mfap1b, Tbx5, Cyp3a57, Drg2, Trabd, Dohh, Atpaf2, Corin,
Dapk3, Pkdcc, Eaf1, Ppp2r5e, Mtf1, Slc2a5, Pradc1, Psmb6, Defb4, Eif4h, Rps28, Defb2, Rab11fip2, Gpr31, Ddx47, Gmeb2, Ddah1, Gas2, Tom1l2, Ttc28, Folh1, Wdr41, Khdrbs3, Msh3, Sostdc1,
Amer3, Snrpb2, Or6c2, Actl6a, H1f1, Patz1, Dgkb, Hspbp1, Ptpru, Aknad1, Ntrk3, Coro2b, Nrg3, H2ac15, Lyplal1, Med29, Rnf41, Cinp, Neurl1b, Ehmt2, Robo2, Nhlrc3, Glis3, Naalad2, Map2k3,
Osbpl10, Rubcn, Mapk9, Zfp143, Prkab1, Zfp51, Sphkap, Npvf, Xntrpc, Adarb1, Nell1, Ranbp10, Gfra1, Wnt7a, Fbxo7, Kcnn3, Rpl37, Kcnip1, Nrf1, Dmrta1, Git2, Tcea1, Vps8, Gja3, Zmiz1,
Tcirg1, Hsp90b1, Zwilch, Rgs13, Copa, Wbp1l, Yeats2, Brinp2, Cyb5r1, Iqch, Grin2a, Mon1b, Gfra2, Musk, Ppip5k1, Cep120, AA474408, Helz, Sdcbp, St3gal5, Itga8, Kat6b, Gcnt2, Spats2, Agpat1,
Mfsd6, Calm3, Dnal1, Ostf1, Gm10715, Alkbh3, Slc25a15, Plch1, Tssk6, Kbtbd12, Zbtb20, Bmp7, Zwint, Cacna2d1, Stxbp1, Uba5, Rap1gap2, Ankrd17, Rpp38, Ip6k2, Cep152, Iffo1, Clasp1, Rtca, Polr1has,
Usp34, P3h3, Speg, Ist1, Dcbld1, Or10ad1c, Xaf1, Trpm8, Zfp157, I0C0044D17Rik, Spata17, Fbxo21, Ca10, Crybb2, Abcb8, Baz2b, Npy5r, Fancb, Atp6v0a1, Ulk2, Frzb, Ski, Nckap1, Adam6a, Prkn,
Arfgap2, Mmaa, B2m, Dcp1a, Deptor, Cdon, Cnot8, Lratd1, Entrep2, Cacna2d4, Ndufs7, Kcnj10, Tfb2m, Pdcd1lg2, Tacc2, Eef1a2, Pnma8a, Maea, Col2a1, Ndufv1, Kdm8, Naa40, Hacd2, Atp10d, Setd2,
Ifi44l, Acbd6, Gle1, Arid1b, Trp53rka, Dctpp1, Plppr1, Tecta, Igf2bp3, Ggt1, Lrp12, Mei4, Tmem176b, Emx2, A930033H14Rik, Rtkn2, Spdef, Ndn, Tmem131l, Bcl7c, Wdr33, Nfatc2ip, Sgcg, Helt, Creb5,
Haus5, Tmem170, Herc2, Xtbd1, Grem2, Dkk3, Aftph, Neu2, Eral1, Ccnd3, Slc25a23, Pcnx4, Skap1, Ankrd40, Zfp609, Syne2, Sgip1, Vta1, Xndc1, Il21, Procr, Rab27b, Gabrg3, Zfp111, Fam53b,
Pde6h, Lrrc61, Zfp386, Fbxl7, Tmsb10, Zfyve1, Large1, Sltm, Hmx3, Strap, Zfp830, Ccdc159, Chic2, Plb1, Srsf11, Xpo4, Cactin, Abca2, Ndufb3, Polr1a, Dapk2, Zc2hc1a, Rrh, Megf8, Naxd,
Barx1, Mfap3l, Mtss2, Tbck, Prpsap2, Ccny, Kif1c, Clxn, Narf, Zfp105, Pcnp, Chchd7, Sema4d, Zfp87, Tmem252, Chrm2, Ppp1r15b, Cpeb2, Lrrc46, Arhgap31, Gm16223, Arid1a, C9, Sgsm2, Lingo2,
Insr, Galnt2, Cntnap1, Stoml1, Prr5l, Smurf1, Pdcd6ip, Adh1, Dnajc16, Chd4, Tecpr2, Syncrip, Hip1, Dlg4, Tyro3, Efr3b, Amd1, Clec4e, Utp15, Eif5a2, Kdm2b, Sik3, Lrfn5, Cyp51, Mrps31,
Ptch1, Rin2, Plekhm3, Usp25, Bmper, Dtwd1, Pdk1, Cript, Gm5142, Man1a, Faf1, Ebf2, Slc29a4, Tars2, Phlda1, F8a, Khdc4, Exosc4, Fam149b, Ssbp1, Ppm1b, Smim8, Ltbp4, Csmd2, Rell1,
Fam240b, Sema6a, Hycc2, Mitf, Insig2, Nip7, Stk38l, Smg6, Gm26965, Vsx2, Zfp428, Akt2, Sox11, Vps13d, Eeig2, Myrf, Hk1, Ubald1, Prss36, Ssbp3, Srrm1, Ctc1, Fam167b, Irx2, Frmpd3,
Zic1, Pik3r1, Gas1, Abhd4, Snupn, Cdiptos, Cstdc2, Tle4, Capn13, Nherf1, Amph, Abcd3, Tmem175, Castor2, Hdlbp, Cbx7, Armh3, Sel1l, Drc3, Tsn, Rita1, Hadha, Atp6v1e2, Pdia3, Kyat1,
Plag1, Cyren, Plxnb1, Nme1, Acvr1, 9530068E07Rik, Sub1, Glb1, Ubc, Diras2, Mtcl3, Bcl11a, Fchsd1, Catsper2, Foxg1, Copg2, Coa6, Zmym4, Vxn, Igfbp3, Map3k5, Crebrf, Rmdn3, Rnf149, Ppm1l,
Caskin1, Tmem44, Vwf, Myd88, Or7g18, St8sia1, Cog8, Wdr76, Slc26a2, Tma16, Ankle2, Slc6a20a, Tmem168, Mfap1a, Chchd5, Slc13a3, Usp30, Mrpl39, Atxn2l, Snw1, Hsdl2, Ap3b1, Dnttip1, Fhad1, Sult2a3,
Sh2d3c, Lsamp, Bend5, Fastkd5, Vax2, Rnd3, Ldlrad3, Nipsnap3b, Eif1ad7, Matn4, Hba-a1, Pla2g2c, Dpagt1, Rpl36, Asgr1, Iftap, Cryab, Rnf40, Celf1, Tubd1, Vrk3, Vsnl1, Ildr1, Siah3, Fam181a,
Nrdc, Mapk14, Mef2b, Mrpl30, St3gal2, Nmral1, Plekhd1, Pi4ka, Katnbl1, Or5ac17, Gdf11, Creb3l4, Nr3c2, Ercc4, Mmp9, Fgfr2, Sos1, Nubpl, Brix1, Mbd4, Edil3, Aebp2, Slc45a1, Vstm2l, Wbp2,
Usp38, Akip1, Ceacam9, Lnpep, Ttc9, Ift46, Lmo4, B4gat1, Shh, Usp40, Cp, Gpc5, Tiam2, Frmd4b, Defb29, Prickle2, Josd1, Rdh11, C1qtnf3, Ambra1, Smad6, Cdh8, Dlgap2, Crim1, Dse,
Amer2, Tmem205, Meig1, Zfp791, Efcab7, Scfd2, Spry1, Hjurp, Tex30, Ms4a6c, Inpp4b, Gramd1b, Cnbd2, Gata3, Sgms1, Fkbp1a, Golm2, Ndp, Zscan20, 1700056E22Rik, C1galt1, Wdr45, Polr1b, Cpeb4, Gabpb2,
Nr1h2, Marchf9, Prps1, Xab2, Ppp1r17, Galc, Cdkal1, Ptpn20, Mtch1, Nans, Tprg1, Setd1a, Litaf, 4921508M14Rik, Mrnip, Gm12830, Abcb7, Arf4, Slc25a36, Tgm3, Zcchc14, Cyfip2, Rasgef1a, Atad2, Tekt3,
Gm21586, Gfi1b, Sim1, Lin28b, Srsf1, Dmd, Zfp687, Pot1a, Itpr1, Mrpl48, Alg8, Wdr36, Galnt12, Frat2, Mc3r, Cacna1e, Trip12, Or8b1, Ralgapb, Mindy2, Hmga2, Dstyk, Pdxdc1, Ube2q1, Kcnv1,
Crct1, Kdsr, Nol4, Or11h6, Pou2f1, Perp, Snx1, Hormad1, Blvra, Adnp, Itih2, Tmem242, Phf21a, Cyth3, Ulbp1, Kifap3, Sema7a, Slc68a2, Xkr6, Bud31, Nqo2, Cdh11, Ankrd13a, Fbxo46, Lrrtm2,
Pcsk1, Ptprk, Rasgrf2, Atf6, Gsc, Spata45, Wdr91, Il22, Pdk2, Rcan2, Rbx1, Tenm4, Ugt2a2, Etl4, Dmap1, Stx18, Bmf, Togaram1, Trp53, Tmem144, Ctbs, Nacad, Agk, Zfp397, Slc39a10,
Adcy9, Ccpg1, Vcan, Naa30, Kank1, Adipor2, Dock4, Jmjd4, Slc35b1, Grik3, Zbtb45, Or8g33, Cdh13, Rfxank, Cd55b, Plekho1, Impdh1, Slc4a5, Cnn2, Fut10, Or8b53, Eif2b4, Kcne1, Arhgap45, Usp1,
Ldlrap1, Cd276, Trmt2a, Alkbh5, Cdhr1, Zfp719, Trav19, Ncapd2, Vdac2, Letmd1, Cox15, Abca9, Dalrd3, Myrip, Hnrnpc, Asnsd1, Nckap5l, Mettl9, Arhgap1, Gpr63, Rpl27, Elavl1, Ttpal, Wdr3, Pbp2,
Wtip, Zcchc7, Cux2, Emc4, F3, Arhgap28, Fzd2, Cwc22, Cdc25b, Ndufaf1, Ppp1r11, Mmp3, F13a1, Dclre1b, Ube2i, Pdzrn3, Ssh2, Mrpl15, Atp6v1c1, Pdcd10, Atxn3, Traip, Gbf1, Mdm2, Zfc3h1,
Cox5b-ps, Hnrnph1, Nat10, Astn1, Lrpprc, Cxcl2, Mmachc, Maml3, Osbp, Zzef1, Pramel12, Rad51ap1, Pdcd5, Cadps2, Negr1, Ppp6c, Fbn2, Slc38a10, Tcte2, Wnt5a, Jph2, Fam227b, Aspscr1, Laptm4a, Etv1,
Megf11, Fzd1, Edem1, Simc1, Trappc2b, Slc22a29, Lrrc51, Psap, Lactb, Emid1, Actn4, Slc22a23, Rbm6, Prrg2, Eps15, Hnrnpu, Pias2, Agap1, Or8h7, Crybb1, Tufm, Sdccag8, Grb7, Ift27, Brca1,
Mapk4, Arhgef1, Tpd52l2, Prdm16, Rab36, Ptchd4, Atp6v1f, Pip4k2b, Rnf130, Alox5ap, Banf1, Slc27a4, Sf3b6, Ergic1, Kbtbd8, Sdk1, Dbx1, Lamtor1, Atp5mg, Gm10644, Dnaja3, Pikfyve, Ddx18, Atp5me, Glrx2,
Tnfaip1, 4931422A03Rik, Gnb1, Spag9, Med13l, Eif1, Fasn, Tmem40, Ints12, Tenm3, Hmgn3, S100a16, Sh2b1, Me2, Skap2, Gm20878, Ier5l, Gpr180, Rsrc2, Ice1, Ebag9, Klre1, Azi2, Slc4a3, Lce1m,
Osbpl6, Sptlc1, Atp6v0a4, Kif12, Rps20, Ephx1, Or2d3, Icos, Fhit, Eny2, Nol10, 1810062G17Rik, Fgf15, Nlk, Ndufa12, Fh1, Pigf, Styx, Mcc, Fgf1, Supt20, Ephb2, Gpr158, Tmem176a, Wdr81,
Mrpl45, Pak5, Slc39a11, Mak16, Zfp423, Rbm24, Zbtb40, Cdk12, Slc2a8, Actl10, Dnai1, Tff3, Lnx1, Dclre1c, Ano6, Tusc3, Eapp, Tcf12, Cse1l, Recql5, Rabl2, Mab21l2, Zfp672, Maip1, Fam120b,
Clstn1, Gm10964, Gpr176, Lhx2, Cdk6, Stpg2, Cryaa, Stk11, Sucla2, Mlx, Wdr89, Eya1, Map9, Pjvk, Herc4, Pkhd1, Cyld, Krtap4-2, Gtf2e2, Dtx1, Plpp4, Srrt, 4930404H24Rik, Dusp23, Mtcl2,
Cep97, Psma5, Osbpl3, Upp2, Psmd3, Flacc1, Kntc1, Lxn, Usp32, Myl12b, Man1a2, Pcca, Trpm1, Parl, Larp4b, Cdpf1, Efna1, Card14, Rpl10a, Cdc6, Mrpl38, Lztfl1, Tlr4, Ift57, Rad50,
Folr1, Ptp4a2, Gabpb1, Prkcz, Zfyve16, Slc35f4, Rchy1, Hdhd5, Cyp26a1, Wdr11, Uchl1, Usp19, Rph3al, Tpm4, Krtap20-24, Or14j7, Crbn, Mcts2, Hey2, Dbx2, Gpr19, Zfp846, Rab30, Nbr1, Hexim2,
Myl7, Dnajc24, Fam133b, Cacng8, Dido1, Muc4, Dst, Atg101, Igdcc4, Nle1, Odf2, Poc5, Timm22, Inha, Dnai2, Coa4, Bcl2l13, Ago4, Pfdn4, Agbl5, Kcnab3, Snx30, Eif2b3, Adgrl1, Vangl2,
Ubb, Flrt3, Calm2, Gpr149, Slc38a9, Sp5, Npc1, Ccnq, Zfp933, Mitd1, Poldip3, H3-3a, Igf1r, Mlph, Fbxl5, Impg2, Eprs1, Met, Mpp3, Vcp, Pebp4, Zfp575, Gpc2, Slc35a1, Dbt,
Zfp583, Hspa14, Wwc2, Or13a26, Lca5, Stx8, Ptbp1, Slbp, Zmpste24, Zhx3, Klf4, Lima1, Sirpa, Aimp1, Spata13, Tmem18, Hspa9, Homez, Ssc4d, Dpf3, Selenof, Prkch, Pdcl3, Tti2, Gpat4,
Mettl6, Plcxd1, Lrrc15, Slc25a40, Ube2b, Bche, Acad11, Gm49342, Pasd1, Ppp1r10, Or5ac20, Itpkc, Acsbg1, Drc1, Slf1, Itsn1, Maf, Kcnh1, Slc8a1, Tenm2, Smarcc2, Zfp607b, Agbl4, Anapc15, Copg1,
Anp32e, Clip4, Ntrk2, Gm10654, Pacrg, Cyp1a2, Ube2e2, Cnksr2, Cct2, Dph7, Cdh2, Ccdc57, Draxin, Depdc7, Adam11, Slc30a4, Anapc5, Gpr139, Dad1, Gja8, Med17, Ovgp1, Adamts1, Csdc2, Wdr55,
Gng4, Fam180a, Gm9945, Tspan15, Arhgap35, Elavl2, Pmpcb, Sh3gl1, Sost, Kdm4a, Ccdc150, Ddx42, Fnip2, Galk2, Efcab5, Phactr1, Tex44, Adam3, Sptbn1, Gipc1, Cltb, Ccdc9b, Clstn2, Tex22, Commd10,
Faf2, Alad, Aldh3a1, Abcc10, Asph, BC053393, Pcdh17, Myo5c, Mtf2, Pabpn1, Exoc2, Snap47, Ly96, Abcb4, Crygf, Ubn2, Gm10941, Mdc1, Gk, Ypel5, Pmm1, Dnah1, B430305J03Rik, Myorg, Sdhd,
Miga2, Txnip, Sox2, Gid4, Alyref2, Snrpb, Incenp, St18, Tmprss11e, Zfp763, Foxj2, Pfdn5, Cap1, Pdzrn4, Mettl15, Ttll9, Rangap1, Irf1, Col17a1, Pcm1, Fancl, Synj1, Atg2a, Metap1, Paf1,
Rufy3, Cox20, Bcl9l, Mafk, Arl14ep, Wipi2, Crybb3, Coq3, Acbd4, Actr3, Cntn1, Nrep, Spp2, Cdc25a, Tspan33, Lig4, Mafa, Aloxe3, Fam174c, Dram2, Gstm4, Ass1, Atp5mc3, Ascc1, Tbc1d2,
Stat5a, Abca8a, Ptpn21, Gm13889, Aurka, Scn4a, Aif1l, Cltc, Elf1, Acbd7, Pou2af1, Sertad2, Rwdd1, Vim, C1d, Tmtc2, Ano2, B3galnt1, Zfp677, Cimip4, Plekha2, Rbm48, Stk39, Lyrm2, Cyb5d2,
Fktn, Wdpcp, Golga7, Rcbtb2, Cfap251, Veph1, Pinlyp, Hdgf, H2-Q1, Ndfip2, Ranbp1, Nfx1, Pde4d, Tspan13, Ube2n, Trim16, Nsmce4a, Pnp, Arhgap21, Asb16, Rfx6, Lhfpl7, Tmem200a, Sars1, Supt3,
Cited1, Gm10717, Cxcr5, Spdye4b, Tmem126b, Bcas3, Cox14, Cluh, Smpdl3b, Mlip, Tbc1d16, Gstp3, Arhgap39, Arhgap11a, Gpc6, Cep162, Moxd2, Nhlrc1, Cfap410, Psmd9, Mthfsl, Fpr-rs4, Dcaf11, Ifnlr1, Kat7,
Tmem82, Ddx56, Hsp90aa1, Ctsf, Mras, Ccdc163, Slc25a19, Mycl, Acsf3, Nanog, Clec2d, Gipc2, Gm5113, Ffar1, Stn1, Tubg1, Men1, Dnah17, Cyb5d1, Cidea, Pex26, Glipr2, Stat6, Birc6, Nbl1,
Gmppa, Nbeal1, Gpr108, Zfp770, Iqcj, Snrnp200, Ighmbp2, Mast2, Zswim6, Cstf3, Rmnd5b, Cep126, Wbp2nl, Sorbs1, Dennd2a, Add3, Ift20, Eif4e2, Rgp1, Notch3, Rps6kc1, Prickle1, Frmd8, Psmc1, Slc22a15,
Mia2, Adgrv1, Morn1, Cfap298, Angpt1, Mapk15, Ptgs1, Or14c41, Cldn12, Mfsd1, Ccar2, Rad23b, Gm12258, Ncoa1, Cntnap2, Defb52, Rnf5, Mtmr1, Ier5, Mlc1, Cyp3a25, H2bc18, Pcdhb22, Mdm4, Srcap,
Slc6a9, Macf1, Msantd3, Nabp2, Iapp, Zc3h4, Lcn4, Col27a1, Trbv12-2, Gck, Eif2b2, Itch, Lrmda, Fxr2, Pfn2, Map2k1, Thoc1, Lrrc40, Top3a, Nrxn2, Hmcn1, Lfng, Lrrc72, Dlx1, Ccl4,
Stk26, Ints10, Rpgrip1, Tcerg1, Pcf11, Fbxo27, Cdk19, Rragd, Itgb3bp, Tpk1, Sp1, Or4k52, Ttc1, Eif2s2, Tsen34, Scml4, Frs2, Sos2, Slc7a15, Haspin, Kdm5b, A730061H03Rik, Wnk2, Xrcc1, Il1b,
Rcor1, R3hcc1l, Lamtor3, Ramp3, Adrm1, Adh4, Scyl1, Josd2, Harbi1, Macroh2a1, Ccdc77, Taar3, Ppp1r12a, Ston1, Vmn1r210, Adnp2, Tmem270, Mycn, Steap2, Madd, Fbxo3, Rasgef1b, Phox2b, Gsx1, Ell3,
Kif21a, Ndel1, Daxx, Parp3, C1rl, Stx16, Fcmr, Ptpn1, Aktip, Hdac5, Adcy8, Nr2f6, Itprip, Trim11, Tubgcp3, Ppp4r3b, Ca8, Cdhr18, Mynn, Abca17, Ggcx, Ckap2l, Foxr1, Cep57, Rbak,
Zdhhc15, Edc3, Syt9, Neurog1, Fibin, Adamtsl2, Sap30bp, Pdcd4, Actbl2, Elmo2, Tll2, Gm11146, Tmprss15, Mb21d2, Nudt18, Enthd1, Tktl2, Or5m8, Sec61bl, Baiap3, Znhit3, Hat1, Dynlt5, Sp8, Fam219a,
Klhl28, Mab21l1, Lmntd1, Frk, Mbd2, Ino80e, Cacna2d2, Tnks2, Gpr45, Dclk1, Synrg, Yipf2, Mknk1, Morn4, Dhrs7b, Lix1, Klrg1, Zfp768, Zfyve9, Rgl2, Clhc1, Slc27a3, Bcl2l1, Unc5d, Vgll4,
Cdv3, Eftud2, Fbxo28, Gli2, Dnajc30, Pex3, Fstl5, Asxl2, Neurod4, Or8g19, Nutf2, Umad1, Snx12, Mest, Slc12a6, Pik3ca, Prkg1, Vps33a, Elovl5, Cep350, Cenpu, Cnr1, Kcnab1, Pofut2, Slco2a1,
Adam32, Cyp2c39, Stk32b, Hs2st1, Dcaf12, Tgfb2, Cdca7, Cdk1, Atp6v0e, Gm42688, Six3, Prr14l, Clcc1, Get1, Ripor2, Mboat7, Gprc5c, Or1x2, Ppp2r3c, Dennd2b, Unc5cl, Asb9, Mettl17, Cdh22, Trpm3,
Zfp277, Ube2e3, Gfap, Rbm42, Atp6v0a2, Epha10, Adcy1, Gm9758, Or2y8, Slc37a4, Alkbh7, Ca12, Terf2ip, Hoxa3, Tdrkh, Abca4, Adgrg6, Rad1, Zfp703, Aifm2, Begain, Ano5, Dnajc1, Trat1, Mast4,
Nol4l, Ddx54, Srp68, Igfbp5, Cux1, Sulf2, Cacybp, Rps13, Ubap1l, Kmt2a, Magec2, Ly6m, 4930555F03Rik, Foxn3, Snrk, 5530401A14Rik, Nfkbiz, Trabd2b, Naa20, Matn2, Mtss1, Plekha8, Cntn6, Pbx2, H4c1,
Armh1, Gm29609, Tnrc6b, Gpm6a, Cbll1, Sorcs1, Tlcd2, RP23-233O1.1, Gpbar1, Atg13, Syt7, Krt24, Bin1, Baiap2l1, Ino80, D3Ertd751e, Atp2b1, Tuba1b, Tex13b, Khk, Npc2, Slc39a14, Tcf7l2, Kif18b, Jarid2,
Mgst3, Parm1, Cox18, Grpel1, Kcnj13, Plekhb1, Mmp12, Rpl4, Ankrd46, H2bc4, Reg3g, Rundc3a, Sfxn5, Pmm2, Rdh14, Fam89a, Pet100, Omd, Rrm1, Larp4, Atpsckmt, Ptprj, Ift25, Atf6b, Mterf2,
Tbx19, Pold4, 1810024B03Rik, Zfp384, Nfix, AW554918, Zfp532, Kif13b, Zbed3, Rrp9, Iqsec1, Lin37, Igsf9b, Zfp160, Rfx5, Trmt1, Zfp593os, Nbn, Cib1, Zfp408, Mical2, Hus1, Dnm3, Palb2, Anxa5,
Gpatch8, Bbs9, Rbm17, Abhd2, Pex12, Scn2a, Fmnl3, Tmem178b, Vmn2r10, Ppargc1a, Ttll3, Mtch2, Zc3h12a, Fbln5, Dot1l, Naf1, Snd1, Ldlrad4, Ints4, Fam216a, Samd12, Rbbp6, Myt1l, Spring1, Adamts3,
Cdnf, Tox3, Khsrp, Mbd5, Rmdn1, Ckap4, Carmil1, Elovl4, Vrk1, Crybg2, Olig3, Gpn3, Rex1bd, Myo18a, Gtsf1, Ttc32, Agbl1, Hipk4, Prkra, Ogt, Dennd6a, Hes5, Fsip1, Dusp26, Cetn3,
Igsf3, Pstpip2, Nr2e1, Hs3st5, Pax2, Aifm1, Pus10, Mkx, Abhd17a, Mapk10, Fem1b, Pik3r2, Tacc3, Tmc7, Gabra3, Klrh1, Bmpr2, Iqcg, Vps35l, Zc3h12c, Foxred1, Tgfbr3, Mdga2, Jam2, Edn2,
Cmtm8, Vps28, Pth2r, Tas2r140, Trappc5, Thap1, Bcl2l11, Med25, Rbfox2, Tspan18, Gsk3a, Prex1, Sec23ip, Cetn1, Arl1, Zfpl1, Ube2f, Dtx4, Hspa12a, Rnf44, Bet1, Atoh7, Dctn5, Fnbp4, Zfp738,
Ncbp3, Sfrp2, Zmynd8, Scyl3, Gm7247, Tob2, Taf5, Spidr, E130114P18Rik, Rab2b, Mtmr12, Rif1, Ppm1h, Gykl1, Zbtb8a, Zfhx4, Gsta5, Pdzd8, Gstz1, Vwa5b2, Adgrl2, Pygl, Rap1b, Enah, Pten,
Espn, Slc8a2, Tmem45a2, Proser1, Galnt3, Kcnn2, Nmbr, Or10g6, Phldb1, Piezo2, Zfp74, Iqgap2, Enpp4, Il1rap, Septin2, Ecd, Or5d3, Ndrg1, Zfp536, Phf2, Calm1, Slc35e3, Rgma, Sfxn3, Slc9a1,
Alox12, Snip1, Rd3l, G6pc2, Foxp4, Apmap, Kxd1, Gm10720, Ncoa2, Abr, Coro2a, Or4q3, Tbp, Slc16a10, 4933411G06Rik, Mmp16, Ablim1, Epo, Plat, Nup37, Crtac1, Neurog2, Tmub2, Cox5b, Cops2,
Sugct, Acin1, Hmga1, Myh9, Gm49486, Klhl14, Tacstd2, Sft2d1, Mdn1, Klhl5, Pdx1, Dhx32, Zfp36l1, Trappc12, Tle2, 4931429L15Rik, Ppil3, Ndufaf4, Cabp1, Smim5, Armc2, Crispld1, Impg1, Gak, Atoh8,
Rnf122, Mafg, Gsto1, Scel, Bcat1, Taf1b, Zc3h6, Nars2, Ccdc198, Kansl3, Itga9, Sbk1, Prorp, Pnpla8, Tmprss7, Pcdha10, Esrrg, Aplp2, Ptges2, Eif1ad, Dagla, Pycr2, Bmp6, Zc3h3, Gdpgp1,
Usp8, C7, Tsr1, Mmp27, Rhobtb1, Son, Ccdc59, Synb, Brip1, Sec16a, Mmp8, Ate1, Letm1, Rpl18a, Cct3, Terb1, Etnk1, Pcsk2, Cdkl3, Ankrd10, Rhobtb3, Mettl2, Itfg2, Bicdl1, Dync2h1,
Pcmt1, Flnc, Slc25a29, Acaa1a, Myh13, Polr1h, Lif, Tbc1d14, Gtf3c2, Or8d1b, Tmcc1, Spmip9, Zfp281, Ptprg, Nopchap1, Eda2r, Gorasp2, Bsph2, Gne, Crlf2, Cxxc4, Shb, Zfp369, Tnp1, Rsrc1,
Tnfaip3, Agpat3, Gm42878, Aff2, Arhgap26, Mapkapk5, Sgpp1, Srebf1, Pick1, Arih1, Dpp6, Crabp1, Gm5591, Umodl1, Ctnna3, Fbxo36, Usp46, Meis2, Gm5444, Pdap1, Sting1, Ribc2, Cep170, Nom1, Mcat,
P3h1, Tmem182, Sim2, Tpd52, Fam234a, Parp11, Caml, Cnst, Cd209g, Dcakd, Gm10549, Fbxw17, Tox4, Ins2, Fam110c, Palm, Rps6kb1, Muc13, Ctu1, Bicd1, Myadm, Trim62, Galnt9, Mnt, Srpra,
Cxcr4, Slco3a1, Alms1, Mospd2, Prdm8, Tpp2, Nmt2, Clic5, Cdca5, Camk4, Ccni, Bptf, Adam26a, Ubxn4, Tcea3, Sumo3, Ift80, Abi1, Itgam, Zfp422, Rgs2, Alpl, Arf1, Mettl25, Gas7,
Tle1, Ebf1, Adam18, Hes1, Poln, Sema3a, Fbln1, Wdr95, Ogdh, Fdx2, Ssmem1, Cyth1, Rbms3, Ccs, Kif26b, Cfap299, Rgs3, Vps36, Rgs9, Hhip, Vegfb, Fzd4, Nox4, Neurod2, Hif1a,
Reep2, Fkbp15, Serbp1, Mrpl49, Rimbp2, Cited2, Neil1, Atp5po, Ferry3, Ric8a, Llgl1, Jmjd1c, Celf2, Nif3l1, Plec, Vma22, Ablim3, Glul, Ccdc192, Rsbn1, Itpr3, Golph3, Aagab, Pierce2, Rarb,
Rgs17, Asb1, Prr14, Wfdc3, Gcg, Vmn1r171, Dlg1, Phip, Kcng2, Fam110b, Chrac1, Sox4, Chd3, Sox6, Zfp560, Brms1l, Usp28, Tph2, Arid3b, Lmf1, Asgr2, Usp3, Slc39a3, Pgm2, Kcnj3,
Lipo1, Cacnb2, Rhbdd2, Nosip, Hsp90ab1, Or10a3, Stk25, Cd8b1, Ptger2, Arfip1, Shroom4, Or7a40, Pros1, Tgs1, Thrb, Nudt7, Il13ra2, Ap4e1, Odad2, Or5d35, Pkd2l1, Synpr, Ift74, Or2r11, Gm20390,
Samd14, Cdkl1, Atxn7l1, Espl1, Prkca, Tomm7, Gspt1, Top2b, Rfng, Rps19bp1, Isca2, Gstcd, Usp29, Marchf1, Gsdme, Dnai7, Kmt5c, Pemt, Dock10, Slc2a1, Zfp647, Zfp821, Rps7, Kifbp, Dll1,
Ros1, Ptn, Ech1, Hsd17b2, Gnpnat1, Ift122, Hirip3, Bahcc1, Depdc1b, Dusp10, Tbc1d4, Rars1, Mrtfb, Bsdc1, Schip1, Gfm2, Luzp4, Rhbdf1, Ap2b1, Nkain1, Lmo3, Zfp318, Ube2g1
